GO term: regulation of formin-nucleated actin cable assembly
Species: Saccharomyces cerevisiae S288C
Database: Gene Ontology annotations
Description: Any process that modulates the rate, frequency, or extent of formin-nucleated actin cable assembly. Formin-nucleated actin cable assembly is the aggregation, arrangement and bonding together of a set of components to form a formin-nucleated actin cable. A formin-nucleated actin cable is an actin filament bundle that consists of short filaments organized into bundles of uniform polarity, and is nucleated by formins.
Identifier: GO:0090337
Parent terms: is a regulation of actin filament bundle assembly
Regulates: regulates formin-nucleated actin cable assembly
Child terms with annotated genes: positive regulation of formin-nucleated actin cable assembly (5); negative regulation of formin-nucleated actin cable assembly (2)
Aspect: biological process
Evidence codes: IBA biological aspect of ancestor; IEA electronic annotation; IGI genetic interaction; IMP mutant phenotype; IPI physical interaction; NAS non-traceable author statement

Genes annotated directly (6):
- BUD14 (protein phosphatase regulator BUD14): involved in, IGI with BNR1 PMID:24828508; NAS PMID:24828508
- DMA1 (ubiquitin-conjugating protein DMA1): involved in, IMP PMID:27449057; IPI with BNR1 PMID:27449057; IPI with BNI1 PMID:27449057; IBA; 1 more
- DMA2 (ubiquitin-conjugating protein DMA2): involved in, IMP PMID:27449057; IPI with BNR1 PMID:27449057; IPI with BNI1 PMID:27449057; IBA; 1 more
- KEL1 (Kel1p): involved in, IGI with BNR1 PMID:24828508; NAS PMID:24828508
- KEL2 (Kel2p): involved in, IGI with BNR1 PMID:24828508; NAS PMID:24828508
- RHO4 (Rho family GTPase RHO4): involved in, IPI with BNR1 PMID:9184220

Complexes and other annotated entities (1):
- Kelch-containing Formin Regulatory Complex: involved in, NAS PMID:24828508

Further genes annotated to more specific terms (6):
BIL2, BUD6, GIC2, HOF1, PFY1, RHO3
